positive regulation of blood vessel remodeling
Mus musculus, Gene Ontology annotations

Any process that activates or increases the frequency, rate or extent of blood vessel remodeling.

Identifier: GO:2000504
Synonyms: positive regulation of blood vessel remodelling
Parent terms: is a positive regulation of tissue remodeling; is a regulation of blood vessel remodeling
Regulates: positively regulates blood vessel remodeling
Aspect: biological process
Evidence codes: IMP mutant phenotype; ISO sequence orthology

Genes annotated directly (3):
- Tmbim1 (transmembrane BAX inhibitor motif containing 1): involved in, IMP (occurs in aorta wall) PMID:16636500
- Il18 (interleukin 18): involved in, ISO
- Hrg (histidine-rich glycoprotein): involved in, IMP PMID:22348394; ISO
